# positive regulation of peptidyl-serine phosphorylation

Organism: Rattus norvegicus
Source: Gene Ontology annotations
Aspect: biological process
Evidence codes: IGI genetic interaction; ISS sequence or structural similarity

Any process that activates or increases the frequency, rate or extent of the phosphorylation of peptidyl-serine.

Genes annotated directly (3):
- Crebl2 (cAMP responsive element binding protein-like 2): involved in, ISS
- Mad2l2 (mitotic arrest deficient 2 like 2): involved in, ISS
- Bdnf (brain-derived neurotrophic factor): acts upstream of or within, IGI with Ntrk2 PMID:23878391

Identifier: GO:0033138
Parent terms: is a positive regulation of protein phosphorylation; is a regulation of peptidyl-serine phosphorylation
Regulates: positively regulates peptidyl-serine phosphorylation
